Organism: Drosophila melanogaster
Source: Alliance of Genome Resources curated wild-type expression

Genes expressed here (7):
- Amt (Ammonium transporter): (adult stage, RNA in situ) PMID:25412082; (adult stage, in situ reporter) PMID:25412082
- Ir25a (Ionotropic receptor 25a): (adult stage, in situ reporter) PMID:21940430
- Ir31a (Ionotropic receptor 31a): (adult stage, RNA in situ) PMID:19135896
- Ir75d (Ionotropic receptor 75d): (adult stage, RNA in situ) PMID:19135896
- Ir76b (Ionotropic receptor 76b): (adult stage, RNA in situ) PMID:19135896; (adult stage, in situ reporter) PMID:21940430
- Ir8a (Ionotropic receptor 8a): (adult stage, in situ reporter) PMID:21940430
- Ir92a (Ionotropic receptor 92a): (adult stage, RNA in situ) PMID:19135896

Structure: antennal coeloconic sensillum ac1
Coeloconic olfactory sensillum of the antenna that is innervated by four olfactory receptor neurons (ORNs), expressing Ir92, Ir31a, Ir75d and Amt/Rh50 (Benton et al., 2009; Vulpe et al., 2021). These sensilla are present on the anterior antennal surface just ventral to the arista (Benton et al., 2009).
Identifier: FBbt:00067038
Parent terms: is a coeloconic sensillum of antennal segment 3
